# PMC5527800 F3

Organism: Homo sapiens
Source: Enrichr library PFOCR Pathways 2023
Set type: genes read from a pathway figure of a published paper
Resource: https://pfocr.wikipathways.org/

Genes (69):
SMAD7 INHBA IRS1 ICAM1 HGF MMP16 TIMP1 EIF2S1 SH3PXD2A MMP1 LEP LOXL2 IGFBP3 JUND MAPK1 TG CD44 MMP7 CTSG JUNB ST14 EDNRA MMP13 FCER2 MMP1A
FCER2A AGT FOSB A4GALT CD38 PLAU MMP11 TGFB1 GAL LRP1 HRAS MAPK3 OSM MME FOS MVP MMP3 DAG1 NNMT PLP1 LCN2 CD40 IGF2 MMP9 PLAUR
SP3 ADAMTS1 ADAM17 CAT BGN MMP17 MMP14 PTK2 KLF2 TGFBI MMP2 PLAT THY1 MMP25 CTNNB1 MYC SELL ACAN MMP28

Study: PMC5527800
